# TOR signaling

Organism: Danio rerio
Source: Gene Ontology annotations
Aspect: biological process
Evidence codes: IBA biological aspect of ancestor; IEA electronic annotation; ISS sequence or structural similarity

The series of molecular signals mediated by TOR (Target of rapamycin) proteins, members of the phosphoinositide (PI) 3-kinase related kinase (PIKK) family that act as serine/threonine kinases in response to nutrient availability or growth factors.

Genes annotated directly (8):
- rptor (regulatory associated protein of MTOR, complex 1): involved in, IEA
- mlst8 (MTOR associated protein, LST8 homolog (S. cerevisiae)): involved in, IEA; IBA
- eva1aa (eva-1 homolog A, regulator of programmed cell death a): involved in, IBA
- rictora (RPTOR independent companion of MTOR, complex 2 a): involved in, IEA
- rictorb (RPTOR independent companion of MTOR, complex 2b): involved in, IEA
- meak7 (MTOR associated protein, eak-7 homolog): involved in, ISS; IBA
- tiprl (TIP41, TOR signaling pathway regulator-like (S. cerevisiae)): involved in, IBA
- eva1ab (eva-1 homolog A, regulator of programmed cell death b): involved in, IBA

Further genes annotated to more specific terms (11):
- rps6kb1a (ribosomal protein S6 kinase B1a)
- rps6ka2 (ribosomal protein S6 kinase, polypeptide 2)
- rps6kal (ribosomal protein S6 kinase a, like)
- prr5b (proline rich 5b (renal))
- prr5a (proline rich 5a (renal))
- rps6ka4 (ribosomal protein S6 kinase A4)
- rps6ka5 (ribosomal protein S6 kinase A5)
- mapkap1 (MAPK associated protein 1)
- prr5l (proline rich 5 like)
- rps6ka3b (ribosomal protein S6 kinase A3b)
- rps6ka3a (ribosomal protein S6 kinase A3a)

Identifier: GO:0031929
Synonyms: target of rapamycin signaling pathway; target of rapamycin signalling pathway; TOR signal transduction; TOR signaling pathway; TOR signalling pathway
Parent terms: is a intracellular signal transduction
Child terms with annotated genes: TORC1 signaling (8); TORC2 signaling (7)
